Organism: Sus scrofa
Source: Gene Ontology annotations
Aspect: biological process
Evidence codes: IBA biological aspect of ancestor; IEA electronic annotation

Genes annotated directly (2):
- CACNA1C (calcium voltage-gated channel subunit alpha1 C): involved in, IEA
- GATA3 (GATA binding protein 3): involved in, IBA

Further genes annotated to more specific terms (59):
ZBTB1, FOXN1, SMC4, LTA, HAND2, HES1, MCM3AP, PMS2, LTBR, CXCR5, MSH3, HAVCR2, MLH1, FOXJ1, TGFB1, LRRC17, AICDA, PTPRC, RNF8, SAMHD1, RET, NKX2-5, RIPK3, REV1, EPHB3,
EXOSC3, RAG2, PCYT1A, TCF3, TNFAIP3, SANBR, BATF, EXOSC6, LRP5, SMC2, ADAM17, ARTN, TCF21, FGF10, DCAF1, MSH2, PITX2, RAG1, HSPD1, ACOD1, HMCES, LIG4, SHH, ZBTB46, CDH17,
PCID2, NFKBIZ, POLQ, PRKDC, AIRE, NHEJ1, FOXE1, SBDS, ICOS

GO term: immune system development
The process whose specific outcome is the progression of an organismal system whose objective is to provide calibrated responses by an organism to a potential internal or invasive threat, over time, from its formation to the mature structure. A system is a regularly interacting or interdependent group of organs or tissues that work together to carry out a given biological process.
Identifier: GO:0002520
Parent terms: is a immune system process; is a system development; is a animal gross anatomical part developmental process
Child terms with annotated genes: somatic diversification of immune receptors (27); tolerance induction (7); hematopoietic or lymphoid organ development (27)
